Disease: Anemia, Microangiopathic
Species: Homo sapiens
Database: DisGeNET, all sources
UMLS: C0002889
Class: Disease or Syndrome

Score 0.3 or more (13):
COL4A1 EPO G6PD GCLC GPI GSR HMOX1 IFNA2 ITPA SLC4A1 SPTB TPI1 EIF2AK1
